Organism: Rattus norvegicus
Source: Gene Ontology annotations
Aspect: biological process
Evidence codes: IEA electronic annotation; ISO sequence orthology

Genes annotated directly (3):
- Bclaf1 (BCL2-associated transcription factor 1): involved in, IEA; ISO
- Rps3l1 (ribosomal protein S3 like 1): involved in, IEA
- Setx (senataxin): involved in, IEA; ISO

Genes annotated directly: involved in, ISO (6):
- Fosl1 (FOS like 1, AP-1 transcription factor subunit)
- Jun (Jun proto-oncogene, AP-1 transcription factor subunit)
- Mitf (melanocyte inducing transcription factor)
- Nme2 (NME/NM23 nucleoside diphosphate kinase 2)
- Rps3 (ribosomal protein S3)
- Twist1 (twist family bHLH transcription factor 1)

Further genes annotated to more specific terms (50):
- Ahr (aryl hydrocarbon receptor)
- Cand1 (cullin-associated and neddylation-dissociated 1)
- Creb1 (cAMP responsive element binding protein 1)
- Dhx36 (DEAH-box helicase 36)
- Ercc1 (ERCC excision repair 1, endonuclease non-catalytic subunit)
- Ercc6 (ERCC excision repair 6, chromatin remodeling factor)
- Gtf2a1 (general transcription factor 2A subunit 1)
- Gtf2a2 (general transcription factor 2A subunit 2)
- Hnf1a (HNF1 homeobox A)
- Hnf1b (HNF1 homeobox B)
- Ikzf1 (IKAROS family zinc finger 1)
- Kat8 (lysine acetyltransferase 8)
- Med1 (mediator complex subunit 1)
- Med12 (mediator complex subunit 12)
- Med13 (mediator complex subunit 13)
- Med14 (mediator complex subunit 14)
- Med16 (mediator complex subunit 16)
- Med17 (mediator complex subunit 17)
- Med18 (mediator complex subunit 18)
- Med24 (mediator complex subunit 24)
- Med30 (mediator complex subunit 30)
- Med4 (mediator complex subunit 4)
- Myc (MYC proto-oncogene, bHLH transcription factor)
- Nfkb1 (nuclear factor kappa B subunit 1)
- Nfkbia (NFKB inhibitor alpha)
- Nkx2-5 (NK2 homeobox 5)
- Paxip1 (PAX interacting protein 1)
- Pias1 (protein inhibitor of activated STAT, 1)
- Pou5f1 (POU class 5 homeobox 1)
- Srf (serum response factor)
- Sub1 (SUB1 regulator of transcription)
- Taf1 (TATA-box binding protein associated factor 1)
- Taf10 (TATA-box binding protein associated factor 10)
- Taf11 (TATA-box binding protein associated factor 11)
- Taf12 (TATA-box binding protein associated factor 12)
- Taf13 (TATA-box binding protein associated factor 13)
- Taf2 (TATA-box binding protein associated factor 2)
- Taf3 (TATA-box binding protein associated factor 3)
- Taf4 (TATA-box binding protein associated factor 4)
- Taf4b (TATA-box binding protein associated factor 4b)
- Taf5 (TATA-box binding protein associated factor 5)
- Taf6 (TATA-box binding protein associated factor 6)
- Taf7 (TATA-box binding protein associated factor 7)
- Taf8 (TATA-box binding protein associated factor 8)
- Taf9 (TATA-box binding protein associated factor 9)
- Tbp (TATA box binding protein)
- Tp53 (tumor protein p53)
- Wnt10b (Wnt family member 10B)
- Xpa (XPA, DNA damage recognition and repair factor)
- Znhit1 (zinc finger, HIT-type containing 1)

GO term: positive regulation of DNA-templated transcription initiation
Any process that activates or increases the frequency, rate or extent of DNA-templated transcription initiation.
Identifier: GO:2000144
Synonyms: positive regulation of DNA-dependent transcription, initiation; positive regulation of DNA-templated transcription, initiation; positive regulation of initiation of DNA-dependent transcription; positive regulation of transcription initiation, DNA-dependent
Parent terms: is a positive regulation of DNA-templated transcription; is a regulation of DNA-templated transcription initiation
Regulates: positively regulates DNA-templated transcription initiation
Child terms with annotated genes: positive regulation of transcription initiation by RNA polymerase II (50)
